Transcription factor: GLI1 (GLI family zinc finger 1)
Species: Homo sapiens
Database: ChEA3 tissue library, heart
Content: genes co-expressed with the factor in samples of this tissue

Co-expressed genes (300):
HNRNPA3P4, ST13P13, LAMTOR5P1, RP11-1109M24.7, NBPF2P, ADGRE3, CD300A, C9orf40, RP3-369A17.6, IKZF1, PRICKLE3, RP11-231P20.2, RAB27A, OOSP1, HPSE, ALOX15, NFAM1, PFKFB4, ADGRE1, TIFA, CCSAP, SPATA18, ZNF514, PTENP1, ZFYVE27,
TOP3A, RTN3, CORO1A, PTPN18, IL16, SENP6, RSL24D1, CNOT8, LYN, SIGLEC10, MACO1, CLC, SUOX, SAMD9L, UBA7, PROCR, UBQLN4, CDS2, GLRX5, USP15, GTF2A1, DTX3L, TLCD4, GLIPR2, MIDN,
PIK3AP1, DCUN1D1, MCMBP, FGD5, DDX39A, ZNF217, RAB3GAP2, MGAM, TRA2A, TACC3, SPOPL, ARHGDIB, TFDP1, KDM7A, TMEM87B, TSC1, NHLH2, SORL1, UBE2N, MAP3K1, FAU, RNF10, SLCO3A1, SP2, TSC2,
KLF2, ENTPD4, ULK1, ZNF136, PPIP5K2, NUMB, CLTA, FCGRT, PHF20L1, ARAP1, SLC25A37, FTH1P10, SIRPA, ERBIN, SEC62, NCOA3, TMC5, SMCHD1, SFT2D2, NOP56, STK38L, HNRNPUL2-BSCL2, KIDINS220, CELF2, NIN,
PNRC1, MLF2, PPM1A, IGF2BP1, PHIP, B2M, ARHGEF40, CADM1, DCP2, CLCN3, SELL, LYZ, MAST2, HERPUD1, GNA13, FLII, DLEC1, IFIT1, USP47, MED13L, MTCO2P12, TBC1D14, ADGRE5, CCDC93, RPL7A,
ZZZ3, AKNA, CERK, USP28, CNN2, MACROH2A1, EP300, FTH1P2, KMT2C, CDC5L, ADD1, CDC42SE2, EHMT1, TMEM123, SRGN, FLNB, BICC1, SNHG32, RABGGTB, SCAND3, CXXC4, GOLGA4, TAGLN2, H3-3B, RPL21,
ADAMTSL3, CAP1, CCNL1, HINT3, HLA-DPA3, OR8G5, GALP, MAGEB16, OR5H8, RP11-489M13.3, CTD-2537L20.1, RP11-164C12.1, AC105443.2, RP11-30K9.7, RPS24P14, RP11-467N20.7, RP11-382N13.4, CKS1BP5, ARL6IP1P1, RP11-811I15.1, MTND4P34, RP11-815J4.5, CACNG5, KRT17P6, CLPSL1,
NUS1P4, PRPF38AP1, RP1-125I3.4, IL9, RP11-561N12.8, FCF1P6, GPR139, CRISP1, RP11-185O21.1, TCEA1P1, RP11-804M7.2, RP11-575M4.1, RP11-758G22.1, CST13P, MAGEA9, CYCSP48, TEX13B, ATP5MC1P6, BLOC1S2P1, RP11-88L20.1, RPS17P11, GPR143YP, RP11-746P2.5, RP11-569G9.7, AC004920.2,
HS3ST6, RAD23BP2, SPATA31A1, RP11-303G3.9, HELT, RP4-590F24.1, RP5-1100H13.3, EIF4EP5, HNRNPA1P18, RP11-69M1.1, RPS3AP35, RP1-37N7.5, KRT17P3, TMBIM7P, GSC2, ACTR3P3, SLC9A3P2, FARSBP1, CYCSP8, BCRP9, RP11-393K19.1, RP5-1128N12.2, SEPTIN7P8, AC010095.6, SNRPCP15,
SPATA31A6, GLDCP1, SUMO1P1, HPRT1P3, RP1-85D24.2, MYCLP1, RP11-322A17.1, RP1-81D8.4, AC023449.2, TUBB8P10, RP11-351E7.2, SIGLEC30P, RP4-724P12.1, LUZP4P1, FAM8A3P, MTCO3P24, RBMXP1, SPATA31A5, EIF5P2, RP11-958J22.2, CTC-518B2.8, PPY2P, SPMIP9, RCC2P3, RP11-475D10.5,
RANP5, MRPL2P1, RP11-361A23.3, VTI1BP3, RP11-293G6__B.8, VTA1P2, RP11-344L21.1, RP11-689E3.2, RP11-9M16.3, RP11-478L17.1, RP11-1112G13.3, ENSAP1, RP11-710N8.3, AC079305.5, DEFB135, NKX2-4, ARL2BPP2, RP11-265G8.3, UBE2WP1, UBE2Q2P9, AC006326.3, RP11-277J24.1, RP11-313I2.13, RP11-396C23.3, RP5-1158E12.2,
RP11-164N20.2, SERBP1P4, RP11-500M10.1, MRPL50P1, SNRPGP8, RP11-39H3.1, DEFB131A, MTND6P25, CNN2P10, HMGB3P11, OR9K1P, AC012306.2, CTA-326K9.1, PDCL2P1, PCNPP4, AP000351.13, RP11-136I13.2, RP3-422G23.4, RP13-75G22.1, OR10G5P, RP11-215C7.3, PFN3, CTD-2282P23.1, GNAI2P1, OR2AI1P
